Set: nematode larval development (GO:0002119)
Species: Caenorhabditis elegans
Database: WormEnrichr library GO Biological Process 2018
Set type: genes annotated to a Gene Ontology biological process

Genes (96):
- daf-2 (Insulin-like receptor subunit beta;Protein kinase domain-containing protein;receptor protein-tyrosine kinase)
- par-1 (Serine/threonine-protein kinase par-1)
- vab-23 (C4H2-type domain-containing protein)
- dbl-1 (Protein dbl-1)
- flh-1 (FLYWCH transcription factor 1)
- noca-1 (Non-centrosomal microtubule array protein 1)
- daf-7 (Dauer larva development regulatory growth factor daf-7)
- daf-3 (Smad protein daf-3)
- mrp-1 (ABC-type glutathione-S-conjugate transporter)
- age-1 (Phosphatidylinositol 3-kinase age-1)
- daf-9 (3-ketosteroid oxygenase;Cytochrome P450)
- ace-3 (Carboxylic ester hydrolase)
- kin-29 (Serine/threonine-protein kinase kin-29)
- bar-1 (Beta-catenin/armadillo-related protein 1)
- elpc-3 (Elongator complex protein 3)
- feh-1 (Amyloid beta A4 precursor protein-binding family B member 2-like;Protein Fe65 homolog)
- daf-4 (Cell surface receptor daf-4;Serine/threonine-protein kinase receptor;receptor protein serine/threonine kinase)
- umps-1 (Orotidine 5'-phosphate decarboxylase)
- pab-1 (Polyadenylate-binding protein)
- sgk-1 (Serine/threonine-protein kinase sgk-1)
- plx-2 (Plexin-2)
- sdn-1 (Syndecan;putative syndecan)
- tax-6 (Serine/threonine-protein phosphatase 2B catalytic subunit)
- hmg-1.2 (High mobility group protein 1.2)
- atg-18 (Autophagy-related protein 18)
- pod-2 (acetyl-CoA carboxylase;biotin carboxylase)
- osm-11 (Notch ligand osm-11)
- act-5 (Actin)
- H06A10.1 (DM13 domain-containing protein)
- mca-3 (Calcium-transporting ATPase)
- tiar-1 (Cytotoxic granule-associated RNA binding protein tiar-1;RRM domain-containing protein)
- rtcb-1 (RNA-splicing ligase RtcB homolog)
- sand-1 (Vacuolar fusion protein MON1 homolog)
- unc-3 (Transcription factor unc-3)
- ifta-2 (Intraflagellar transport associated protein 2)
- klc-2 (Kinesin light chain)
- sin-3 (Paired amphipathic helix protein sin-3)
- daf-5 (Ski protein homolog)
- hop-1 (Presenilin hop-1)
- let-363 (Target of rapamycin homolog)
- lim-7 (LIM/homeobox protein lim-7)
- flh-2 (FLYWCH transcription factor 2)
- bcat-1 (Branched-chain-amino-acid aminotransferase, cytosolic)
- skp-1 (mammalian SKIP (Ski interacting protein) homolog)
- prx-5 (TPR_REGION domain-containing protein)
- uaf-1 (Splicing factor U2AF 65 kDa subunit)
- rsp-2 (putative splicing factor, arginine/serine-rich 2)
- frh-1 (Frataxin, mitochondrial)
- uba-1 (E1 ubiquitin-activating enzyme)
- elpc-1 (Elongator complex protein 1)
- dre-1 (F-box domain-containing protein;F-box protein dre-1)
- srg-37 (Serpentine receptor class gamma)
- ddx-23 (putative ATP-dependent RNA helicase DDX23)
- tiar-2 (RRM domain-containing protein)
- cdk-12 (Cyclin-dependent kinase 12)
- ftt-2 (14-3-3 domain-containing protein;14-3-3-like protein 2)
- ras-1 (R-RAS related)
- vps-34 (Phosphatidylinositol 3-kinase catalytic subunit type 3)
- rbd-1 (RRM domain-containing protein)
- pdk-1 (3-phosphoinositide-dependent protein kinase 1)
- ptrn-1 (Patronin (microtubule-binding protein) homolog)
- chw-1 (CHp/Wrch Rho-like protein homolog)
- piki-1 (Phosphatidylinositol 3-kinase piki-1)
- tph-1 (Biopterin-dependent aromatic amino acid hydroxylase family profile domain-containing protein)
- fkh-2 (Forkhead box protein fkh-2)
- ist-1 (IRS-type PTB domain-containing protein)
- sft-4 (Surfeit locus protein 4 homolog)
- cutc-1 (Copper homeostasis protein cutC homolog)
- pha-1 (F-box domain-containing protein;FTH domain-containing protein)
- lin-1 (ETS domain-containing protein)
- pxl-1 (Paxillin homolog 1)
- myrf-1 (Myelin regulatory factor homolog 1, N-terminal)
- scd-2 (ALK tyrosine kinase receptor homolog scd-2)
- nhx-2 (Na(+)/H(+) exchanger protein 2)
- prx-6 (Peroxisomal ATPase PEX1)
- rme-8 (J domain-containing protein)
- daf-1 (Cell surface receptor daf-1)
- apr-1 (Adenomatous polyposis coli protein;Adenomatous polyposis coli protein-related protein 1)
- cwn-2 (Protein Wnt-2)
- eat-3 (Dynamin-like GTPase OPA1, mitochondrial)
- hsf-1 (Heat shock transcription factor hsf-1)
- lin-3 (EGF-like domain-containing protein;Protein lin-3)
- srg-36 (Serpentine receptor class gamma)
- ogt-1 (UDP-N-acetylglucosamine--peptide N-acetylglucosaminyltransferase;protein O-GlcNAc transferase)
- unc-119 (Protein unc-119)
- sur-6 (Serine/threonine-protein phosphatase 2A regulatory subunit sur-6)
- hbl-1 (C2H2-type domain-containing protein;Hunchback-like protein)
- smn-1 (Tudor domain-containing protein)
- atp-2 (ATP synthase subunit beta, mitochondrial)
- pha-2 (Homeobox protein HEX homolog pha-2)
- nud-1 (Nuclear migration protein nudC)
- let-381 (Forkhead box protein F)
- pmt-1 (Phosphoethanolamine N-methyltransferase 1)
- lin-12 (lin-12/Notch intracellular domain)
- uba-2 (SUMO-activating enzyme subunit uba-2)
- daf-8 (Smad protein daf-8)
